Gene set: trophectodermal cell differentiation
Species: Homo sapiens
Database: Harmonizome dataset GO Biological Process Annotations 2015
Description: The process in which a relatively unspecialized cell acquires the specialized features of a trophectoderm cell. (Gene Ontology, GO_0001829)
Link: http://amigo.geneontology.org/amigo/term/GO:0001829
Set type: biological process

Genes (15):
- ADA (adenosine deaminase)
- CNOT2 (CCR4-NOT transcription complex subunit 2)
- TFAP2C (transcription factor AP-2 gamma)
- SP3 (Sp3 transcription factor)
- SP1 (Sp1 transcription factor)
- JUNB (JunB proto-oncogene, AP-1 transcription factor subunit)
- SRF (serum response factor)
- CNOT3 (CCR4-NOT transcription complex subunit 3)
- HAND1 (heart and neural crest derivatives expressed 1)
- HOPX (HOP homeobox)
- BYSL (bystin like)
- CDH1 (cadherin 1)
- CDX2 (caudal type homeobox 2)
- FOXD3 (forkhead box D3)
- EOMES (eomesodermin)
